# GTF2IRD2 (GTF2I repeat domain containing 2)

Organism: Homo sapiens
Source: ChEA3 tissue library, adipose
Content: genes co-expressed with the factor in samples of this tissue

Co-expressed genes (300):
STAG3L2, GOLGA2P5, DHODH, SPTLC3, ABCA13, LA16C-431H6.6, ACOT11, RBM33, ZSCAN2, ZNF641, TMEM213, ZNF43, MTERF4, ZSCAN29, SLC24A1, MIDEAS, CTD-2265D6.2, CTC-281F24.3, CCDC127, ZKSCAN1, TUBD1, CEP104, NKAP, DELEC1, LNX2,
MTATP6P2, FAM228B, CABP4, OAZ3, HDAC4, RP11-449H3.3, HPSE, GABPB2, CTD-3088G3.8, NOL9, ARHGAP10, PARD6G, PIGM, RP11-315D16.2, ZNF510, MRPL48, GDPD1, TMEM212, ZNF528, XK, AC004158.1, PLEKHG1, UBQLNL, PPP1R26P4, MRPS21P1,
RP11-325P15.1, THAP12P2, HYKK, DCDC2, VSIG2, DUSP11, NOM1, RP11-424C20.2, TSHZ1, SLC67A1-AS, WDR33, METTL6, ZNF519, CRPPA, ATP9B, UBIAD1, KPNA5, CH17-64J14.4, FAM86C2P, AC006116.27, FAM241A, RP5-877J2.1, ATXN3, SLC38A6, ZNF431,
SRBD1, SNAI3, ZNF665, CYB5R5, NFAT5, FSD1, STUM, NRF1, HYPK, HRK, ZKSCAN3, LRRC57, METTL8, COQ4, SPEF2, SCAF8, CATSPERG, CCDC125, SACK1F, RBM28, KIAA1328, NPHP3, FLCN, RNFT2, MRE11,
MARK3, SLC35E3, ODF2L, RPAP2, FAM47E, MORC4, DOP1A, PCDHGB2, PPIP5K1, MIPOL1, FRK, DRC8, OLA1P3, TMEM116, AL023806.1, MYCBPAP, CATSPER2, ZC3H12D, NOS1, ANKRD36B, OR7D2, UNC80, PEX13, NIBAN3, FBXL20,
KCNA7, SLC27A5, ZCCHC2, NPAP1, ZNF713, LRTOMT, C12orf76, KIF6, PGM5P2, SLC2A11, TAF8, ZNF620, RASEF, INTU, TTC34, ABCC9, SLC12A6, ADGRF1, FSIP2, MDM4, C4BPB, EYS, RPRD2, CA5A, NBPF9,
MYO18A, ANKRD36BP2, CCDC30, WTIP, SPDYE16, HELB, ADAMTSL3, ZNF440, BACH2, BLOC1S6, LIN28A, CSTF1, GPR82, ZNF347, C2CD3, NAA80, RP11-455G16.1, ZSCAN30, LRRK1, ACBD7, WDPCP, NOPCHAP1, WDR76, MAS1, CFLAR,
GFOD2, ASTN2, ZNF585B, ZNF670-ZNF695, IYD, USP33, SULT1B1, RPS6KA5, MCF2L2, ABHD12B, ST8SIA5, CASP10, EFHC1, TBC1D8B, POU2AF1, PDE6A, CYSLTR1, MYLK3, TNFRSF9, GALR1, CFAP74, ZNF554, OPHN1, SPINK9, STK33,
PCDHA9, IDO2, FBXW11, LINC02898, NHSL2, RP5-1000K24.2, ZNF556, TJAP1, MAB21L3, C4orf36, PCDHB11, CCDC122, ZNF774, CFAP97D1, AGBL1, PATZ1, MTRFR, AC016712.1, SNX29, RILPL2, SCAI, REL, NEDD4, LYSMD3, EPB41L4A,
SGSM1, XKR8, CFAP54, MTCO1P1, PHACTR4, CRX, RP11-231P20.2, TMEM45A, UPB1, CYP3A5, SFT2D2, ZNF793, PEX26, ORC4, NCMAP, PLEKHD1, HELZ, SLC24A4, MROH7, MPV17L, PCDH11X, CYP4V2, FAM177A1, GOLGA8R, SULT2A1,
HAMP, CCL28, PCDH11Y, CYP2B6, FAM227A, PRRG4, SCAND2P, ARHGEF9, HMGB1P39, GRM6, DAPK2, SH2D3A, CALB1, TRIM73, HHLA1, ZNF814, HTN3, P2RX5-TAX1BP3, RP11-488C13.1, SLC6A20, TCF23, DENND2C, PIGA, KYNU, MPHOSPH8,
ZNF7, BCL2L15, STRC, COG2, CEACAM22P, AKR1B15, RP11-169L17.3, USF3, TMEM182, PTGES3L, KCNB1, STMND1, FTO, RCHY1, PARP15, PACRGL, AK9, DCDC1, PATE4, AC008072.1, ATP10B, HRG, SPIRE2, UTS2B, GLB1L3
